Organism: Homo sapiens
Source: DisGeNET, all sources
Class: Mental or Behavioral Dysfunction

Score 0.3 or more (1):
MYT1L

Score 0.1 to 0.3 (20):
HSPG2, MEST, PTGIS, RELA, RYR2, GALNT4, HGS, GTF2IRD1, PDZRN3, PIPOX, TTBK1, NLRP12, SEZ6, B3GNT6, POC1B, ARL16, FREM2, STAC2, GPR153, POC1B-GALNT4

Score below 0.1, mostly text-mined (12):
- GAD1 (glutamate decarboxylase 1)
- ATP1A3 (ATPase Na+/K+ transporting subunit alpha 3)
- CHRNA7 (cholinergic receptor nicotinic alpha 7 subunit)
- NRG1 (neuregulin 1)
- ITGA6 (integrin subunit alpha 6)
- SMAD4 (SMAD family member 4)
- MTHFR (methylenetetrahydrofolate reductase)
- REST (RE1 silencing transcription factor)
- PXDN (peroxidasin)
- GREM1 (gremlin 1, DAN family BMP antagonist)
- UPF3B (UPF3B regulator of nonsense mediated mRNA decay)
- USH1G (USH1 protein network component sans)

Disease: Schizophrenia, Childhood
UMLS: C0036346
